Relations of Homo sapiens MTHFD1L in curated interaction databases, through Pathway Commons

MTHFD1L interacts with AAR2 (BioGRID) [PMID 28515276]; AARS2 (BioGRID) [PMID 34079125]; ACE2 (BioGRID) [PMID 36057605]; ACSM5 (BioGRID) [PMID 33961781]; ADRB2 (BioGRID) [PMID 23798571]; AIFM1 (IntAct/BioGRID) [PMID 29568061, 34079125]; AKAP1 (BioGRID) [PMID 33961781]; AMACR (BioGRID) [PMID 33961781]; ANGEL1 (BioGRID) [PMID 33961781]; ANKRD55 (BioGRID) [PMID 31620119]; ANLN (BioGRID) [PMID 31586073]; APOO (BioGRID) [PMID 32877691]; ARHGAP24 (BioGRID) [PMID 36168627]; ASB12 (BioGRID) [PMID 24337577]; ATG5 (BioGRID) [PMID 33024031]; AURKAIP1 (IntAct/BioGRID) [PMID 29568061]; BIRC3 (BioGRID) [PMID 30948266]; BPHL (BioGRID) [PMID 26344197]; C1QBP (BioGRID) [PMID 32877691]; C9orf78 (BioGRID) [PMID 35241646]; CAPZB (BioGRID) [PMID 35271311]; CASP4 (IntAct/BioGRID) [PMID 17353931]; CCNF (BioGRID) [PMID 36114006]; CDC34 (BioGRID) [PMID 29564676]; CDK9 (BioGRID) [PMID 26209609].
MTHFD1L interacts with CEBPD (IntAct/BioGRID) [PMID 30833792]; CEP152 (BioGRID) [PMID 24613305]; CFTR (IntAct) [PMID 36012204]; CLEC16A (BioGRID) [PMID 36538041]; CLPP (BioGRID) [PMID 31056398, 32628020]; CMPK1 (BioGRID) [PMID 35831314]; CNN1 (BioGRID) [PMID 26344197]; CNN3 (BioGRID) [PMID 26344197]; COP1 (BioGRID) [PMID 37689310]; COPS5 (IntAct/BioGRID) [PMID 21145461]; COX4I1 (BioGRID) [PMID 34079125]; COX8A (BioGRID) [PMID 34079125]; CS (BioGRID) [PMID 34079125]; CUL3 (IntAct/BioGRID) [PMID 21145461, 35563538]; CYLD (BioGRID) [PMID 27591049]; DNAJC28 (BioGRID) [PMID 33957083]; DPP4 (BioGRID) [PMID 34709727]; EFTUD2 (BioGRID) [PMID 28515276]; EGLN3 (BioGRID) [PMID 26972000]; ESR1 (IntAct/BioGRID) [PMID 31527615]; EXD2 (BioGRID) [PMID 32877691]; EZH2 (BioGRID) [PMID 36517590]; FAHD1 (BioGRID) [PMID 33961781]; FASTKD3 (IntAct) [PMID 20869947]; FBXO32 (BioGRID) [PMID 33462405].
MTHFD1L interacts with FGFR3 (IntAct/BioGRID) [PMID 35384245]; FHIP2B (IntAct) [PMID 34882091]; FLT1 (IntAct/BioGRID) [PMID 35384245]; FLT3 (IntAct/BioGRID) [PMID 35384245]; FLT4 (IntAct/BioGRID) [PMID 35384245]; GATD3 (BioGRID) [PMID 32877691]; GNB2 (BioGRID) [PMID 37689310]; GRSF1 (BioGRID) [PMID 29395067]; HAPSTR1 (BioGRID) [PMID 33660365, 35776542]; HECW2 (BioGRID) [PMID 24163370]; HGS (BioGRID) [PMID 19019082]; HINT2 (BioGRID) [PMID 32877691]; HOOK1 (BioGRID) [PMID 28718761]; HOOK3 (BioGRID) [PMID 28718761]; HSCB (BioGRID) [PMID 33957083]; HSPA8 (BioGRID) [PMID 32687490]; HSPD1 (IntAct/BioGRID) [PMID 29568061]; IKBKE (IntAct/BioGRID) [PMID 32707033]; ILK (IntAct) [PMID 17353931]; IMMP2L (IntAct/BioGRID) [PMID 31617661]; ISOC1 (BioGRID) [PMID 26344197]; ITFG1 (BioGRID) [PMID 25437307]; JUN (IntAct) [PMID 25609649]; KIF14 (BioGRID) [PMID 31586073]; LGALS9 (BioGRID) [PMID 31995728].
MTHFD1L interacts with LRPPRC (IntAct/BioGRID) [PMID 26496610, 32877691]; LRRK2 (IntAct) [PMID 31046837]; MACF1 (IntAct) [PMID 20174651]; MAGED1 (IntAct/BioGRID) [PMID 17353931]; MAGI1 (IntAct) [PMID 20174651]; MALSU1 (BioGRID) [PMID 33961781]; MAP1LC3A (IntAct) [PMID 20562859]; MAPK10 (IntAct/BioGRID) [PMID 32707033]; MARS2 (BioGRID) [PMID 33961781]; MDH2 (BioGRID) [PMID 32877691]; METTL14 (BioGRID) [PMID 36597993]; METTL17 (BioGRID) [PMID 32877691]; MGST3 (IntAct) [PMID 29568061]; MKI67 (IntAct/BioGRID) [PMID 26949251]; MRM1 (BioGRID) [PMID 29568061]; MRRF (BioGRID) [PMID 32877691]; MTARC2 (BioGRID) [PMID 33961781]; MTIF2 (BioGRID) [PMID 32877691]; MTMR7 (BioGRID) [PMID 27432908, 28675297]; MTRES1 (BioGRID) [PMID 32877691]; MYC (IntAct/BioGRID) [PMID 17353931, 29467282, 36424410]; MYH9 (BioGRID) [PMID 35271311]; NBR1 (BioGRID) [PMID 33545068]; NDUFS6 (BioGRID) [PMID 33961781]; NDUFS7 (BioGRID) [PMID 33961781].
MTHFD1L interacts with NEK6 (IntAct) [PMID 17353931]; NFATC1 (BioGRID) [PMID 27637333]; NFX1 (BioGRID) [PMID 31059266]; NPM1 (IntAct/BioGRID) [PMID 26496610]; NR2C2 (BioGRID) [PMID 30463901]; NT5C3A (IntAct/BioGRID) [PMID 30833792]; NTRK1 (BioGRID) [PMID 25921289]; OPTN (BioGRID) [PMID 33545068]; PAFAH1B1 (BioGRID) [PMID 37689310]; PAPOLA (BioGRID) [PMID 26344197]; PAPOLB (BioGRID) [PMID 26344197]; PDHA1 (BioGRID) [PMID 34079125]; PDK1 (IntAct/BioGRID) [PMID 29568061]; PHLDA3 (IntAct) [PMID 17353931]; PIH1D1 (BioGRID) [PMID 28515276]; PLEKHA4 (BioGRID) [PMID 31091453]; PRKN (BioGRID) [PMID 35509820]; PRMT1 (BioGRID) [PMID 34728620]; PSMD6 (IntAct) [PMID 17353931]; QRSL1 (BioGRID) [PMID 33961781]; RARA (BioGRID) [PMID 26496610]; RAVER1 (BioGRID) [PMID 35831314]; RECQL4 (BioGRID) [PMID 29229926]; RHOG (BioGRID) [PMID 31871319]; RIPK4 (IntAct/BioGRID) [PMID 26972000].
MTHFD1L interacts with RMC1 (IntAct/BioGRID) [PMID 33144569]; RPS16 (BioGRID) [PMID 35271311]; S100A8 (IntAct) [PMID 20174651]; S100A9 (IntAct) [PMID 20174651]; SIRT4 (IntAct) [PMID 25525879]; SIRT7 (BioGRID) [PMID 22586326]; SKIC2 (IntAct) [PMID 20174651]; SMU1 (BioGRID) [PMID 37689310]; SNAI1 (BioGRID) [PMID 29331416]; SNX27 (BioGRID) [PMID 34315543]; SPRTN (BioGRID) [PMID 33567341]; STK38L (IntAct) [PMID 30108113]; TAGLN2 (BioGRID) [PMID 26344197]; TBRG4 (BioGRID) [PMID 32877691]; TGFBR2 (BioGRID) [PMID 28443643]; TMPRSS4 (BioGRID) [PMID 34709727]; TNFRSF10A (IntAct/BioGRID) [PMID 30833792]; TOMM20 (IntAct/BioGRID) [PMID 29568061]; TOP3B (BioGRID) [PMID 35748872]; TPT1 (BioGRID) [PMID 28846114]; TRAP1 (BioGRID) [PMID 34079125]; TRAPPC6B (BioGRID) [PMID 33961781]; TRIM28 (BioGRID) [PMID 29955894]; TRIM33 (BioGRID) [PMID 36261009]; TRIM67 (BioGRID) [PMID 36215168].
MTHFD1L interacts with TRMT61B (IntAct/BioGRID) [PMID 29568061]; TSC22D1 (IntAct) [PMID 17353931]; TSFM (BioGRID) [PMID 32877691]; TXNIP (BioGRID) [PMID 29378950]; UFL1 (BioGRID) [PMID 32807901]; USP50 (IntAct/BioGRID) [PMID 19615732]; VIRMA (BioGRID) [PMID 29507755]; WRAP73 (IntAct/BioGRID) [PMID 17353931]; WWOX (BioGRID) [PMID 30619736]; WWP2 (BioGRID) [PMID 31048545]; XPNPEP1 (BioGRID) [PMID 26344197]; YARS2 (BioGRID) [PMID 33961781]; ZFP36L1 (IntAct) [PMID 36931259]; ZRANB1 (BioGRID) [PMID 35944360].